secondary hyperparathyroidism
Homo sapiens, Harmonizome dataset DISEASES Text-mining Gene-Disease Association Evidence Scores

Set type: disease
Association: gene-disease associations from automated text-mining of biomedical literature
Measurement: association by text-mining

Genes (72):
PTH, ALPG, ALPP, ALPL, CASR, VDR, FGF23, BGLAP, KNTC1, KL, CYP27B1, CALCA, ALB, MGAM, GC, TNFRSF11B, EMP1, PTHLH, S100G, ACP3, XPO4, B2M, PTH1R, NPSR1, IGF1,
BMP7, GSAP, INS, MEN1, PCNA, FBN2, FGF1, LIN7A, TBCA, CARS1, SCNN1D, IGFBP3, AHSG, PER2, FTL, FTH1, FGFR1, TRPV6, TNFSF11, CSDE1, ATP2B1, PFDN5, FBF1, SPINK1, PER1,
CYP24A1, MGP, REN, MED4, NR3C2, CYP2R1, TMEM51, SELENOI, CRP, ALX1, GNAS, EPO, GAST, ALK, RNF115, TRPV5, ACE, DNAH8, CALB1, SDF4, KCNK3, OASL
